microRNA: hsa-miR-27b-3p (part 1 of 3)
Species: Homo sapiens
Database: DIANA-TarBase v9

Genes raised by the microRNA, by Western Blot, qPCR (2):
CXCL12, VEGFA

Targets supported by CLASH (3):
EML1, LMF2, LRIG3

Targets supported by CLASH, HITS-CLIP (2):
- ATP7B (ATPase copper transporting beta)
- PTGR3 (prostaglandin reductase 3)

Targets supported by CLASH, HITS-CLIP, PAR-CLIP (2):
DDX17 SNX19

Targets supported by CLASH, PAR-CLIP (4):
- H3C15 (H3 clustered histone 15)
- RAB3B (RAB3B, member RAS oncogene family)
- RPL19 (ribosomal protein L19)
- RPS24 (ribosomal protein S24)

Targets supported by Chimeric fragments (5):
- C2orf69 (chromosome 2 open reading frame 69)
- FAM171B (family with sequence similarity 171 member B)
- POC1B-GALNT4 (POC1B-GALNT4 readthrough)
- THRB (thyroid hormone receptor beta)
- TIAM1 (TIAM Rac1 associated GEF 1)

Targets supported by Chimeric fragments, HITS-CLIP, Luciferase Reporter Assay, PAR-CLIP (1):
SPRY2

Targets supported by Chimeric fragments, HITS-CLIP, PAR-CLIP (19):
- BEX3 (brain expressed X-linked 3)
- LONP2 (lon peptidase 2, peroxisomal)
- EDEM3 (ER degradation enhancing alpha-mannosidase like protein 3)
- SNRNP27 (small nuclear ribonucleoprotein U4/U6.U5 subunit 27)
- PMAIP1 (phorbol-12-myristate-13-acetate-induced protein 1)
- LIFR (LIF receptor subunit alpha)
- MOB1A (MOB kinase activator 1A)
- RORA (RAR related orphan receptor A)
- DCTN2 (dynactin subunit 2)
- MIER3 (MIER family member 3)
- TSPYL1 (TSPY like 1)
- ABHD17C (abhydrolase domain containing 17C, depalmitoylase)
- TNPO1 (transportin 1)
- PEG10 (paternally expressed 10)
- FAM193B (family with sequence similarity 193 member B)
- EPB41 (erythrocyte membrane protein band 4.1)
- TMEM9B (TMEM9 domain family member B)
- SELENON (selenoprotein N)
- SUPT5H (SPT5 homolog, DSIF elongation factor subunit)

Targets supported by Chimeric fragments, HITS-CLIP, PAR-CLIP, qCLASH (3):
ARL4C ARL6IP1 ETNK1

Targets supported by Chimeric fragments, PAR-CLIP (4):
- FAM107B (family with sequence similarity 107 member B)
- GLI2 (GLI family zinc finger 2)
- MINK1 (misshapen like kinase 1)
- SNRK (SNF related kinase)

Targets supported by HITS-CLIP (1525):
ENTR1, NRXN3, RAD50, RGS8, ZBTB33, MTMR12, LMBRD2, HECTD2, NPHP3, RAD54L, CEP126, TIFA, WDR31, KCTD8, ZDBF2, KLHL9, C2CD5, URB1, PCDHA11, YTHDC2, HARS1, SEH1L, RAPGEF4, MOB4, MATN3,
ENSG00000290146, MSH5-SAPCD1, ACOT13, ITPRIPL2, SDHB, ZNF385B, ANGPTL2, TRMT2A, PCIF1, RHNO1, TLN2, COL21A1, MAP3K4, TTC39C, RNF152, CSNK2A3, KHDC4, DNAJB5, SKA2, TRIM45, CPLANE1, C5orf34, MOSPD3, HOOK3, ABLIM3,
RNF168, XRN1, ERBB4, TBP, CFAP97, ARPC4-TTLL3, DUS4L-BCAP29, ANKRD28, LANCL2, SMIM17, RRM2B, PLPPR4, SAP30L, CCP110, RAB4B, ZNF84, PSMA2, SLC23A2, NOAZFP, TMOD2, LRR1, PLEKHG2, DPYSL3, METTL9, ZDHHC21,
NCALD, KLHL7, CCDC181, ZNF704, SUSD6, KLHL13, NRP2, FBLN7, CLSTN2, PCBD2, MOXD1, ZFYVE1, RTCA, CDH5, ARID4B, ENSG00000256349, HOXC13, DOCK3, MAOA, PNMA1, OGN, HSF2, TBX4, PTPN12, NUMB,
PCDHA1, ZC3H6, GALK2, RAPGEF5, REXO5, ENSG00000268643, CELSR2, ITGA2, NMD3, USP4, OXNAD1, ENOSF1, TRUB1, LDHA, TMEM170B, TET2, MINAR1, ELAPOR2, SECISBP2, IMPA1, CALCRL, PCDHGC5, DNASE1L1, ITGBL1, GCNT2,
ENSG00000284431, KIAA0319, SFXN3, TMEM129, SDCBP, NBL1, ABHD5, PPARG, KPNA4, PDCD10, CAMK1G, PREP, KREMEN1, KATNAL1, SOX6, WASHC1, RRAS2, ROBO1, STOML1, PCLO, ACER3, CDON, NFS1, DENND11, ITFG1,
CAMK1D, MATR3, UNC79, PAM, CTDP1, DPF1, ALB, MCM3AP, NFXL1, ELOVL4, USP51, TDP1, PYURF, TRMU, TASP1, CEP68, ZFYVE9, MICOS10-NBL1, ENSG00000273167, CNKSR2, C4B, ZNF891, IL24, LARS1, SLC30A9,
ERO1B, EIF2S3B, THNSL1, MAPK14, TADA1, TMEM164, RPGRIP1, GCLM, RGL1, COL6A3, GJA1, RTF1, AKAP7, FRRS1, DNM1, SYDE1, CRBN, SLC25A38, PIGK, ATP6V1C1, VASP, TMEM59, ACTR8, CCDC149, RNF34,
ENSG00000288721, TTC21B, ZFYVE16, PCDHAC2, ZNF8, FAM149A, SMIM14, SCUBE1, TDRD7, KANK1, TMF1, GRK5, TIMM17B, SLC16A10, PMS1, SLC27A4, ACSF2, UXS1, PARP3, CGRRF1, ZFAND5, IFT70B, MAGEE1, ENSG00000258653, MEGF9,
PHACTR3, AP4B1, CCPG1, ANTXR2, CYYR1, RBM27, KBTBD6, DR1, VPS72, COL15A1, GAD1, NABP1, VTI1A, ATG4C, CDC42SE2, KIF5A, LRIG1, VPS13B, COPB1, ARHGAP28, ACTR3B, PARVB, SEL1L, RYR2, NDC80,
POGLUT1, ATP2B1, PCYOX1, KYNU, BRD1, CNTNAP1, ENSG00000289517, SLC7A14, ZDHHC12, PRLR, TIMM10, ASPHD1, CSTF2, CD2AP, PLS1, WLS, ZBTB46, RELN, OGFRL1, ST6GALNAC6-1, SEMA6D, NBEA, PCDHGA12, VPS26A, CASD1,
TRIL, P3H4, ZNF805, APOD, LONRF2, PCDHAC1, SPEG, SLN, PBXIP1, ANKHD1, SLC1A1, GRIA2, SELENOP, VAV2, SORBS2, OPTN, MED12, PDPR, FAXC, TRPM7, HEATR3, ASB7, NR2C1, FCHO2, POC1B,
CTH, SLC46A3, ZNF438, STX6, CBLL1, SORL1, ELMOD2, STRN, APBB1, INSIG1, DLG3, TRIM16, DPT, BIN1, BBIP1, GPD1L, P2RX7, NPNT, VWA8, NAA25, WSB2, MIA-RAB4B, MSI1, HACE1, MAP2K7,
ENSG00000285505, PRKAG2, ALK, ENSG00000273217, ADAMTS19, TPK1, TRIM2, MAN2A1, PELI2, PYCR2, ROR1, ZNF160, VDR, CELA3A, PROX1, FBLN5, ZXDA, ADAM23, ENSG00000288725, TFAP2C, KCNC2, NFYB, ANK2, WDFY3, GNG2,
MYOM2, FREM2, ZXDB, SMARCE1, RAD17, NR3C2, UBQLN2, NUDCD2, SLC38A1, MGAT4C, TMEFF1, DCAF16, PHYHIPL, MAL, DGKI, SLC38A10, SYT2, ST8SIA3, ZNF804A, NFASC, TP53BP1, MLH3, SNX2, ABCG1, PARP8,
HCN1, USP14, ELP1, DPH3, SNTG1, ADAMTSL3, FOCAD, RNF103-CHMP3, WWC3, CXXC5, MEDAG, SPAG9, PGM2L1, ATP5MK, HOMEZ, KRIT1, PC, ARHGAP24, NRCAM, ATPSCKMT, GNAO1, CLIC1, SPARC, TBPL1, ZNF493,
CLCN5, ZSWIM3, PTPRO, PABIR1, NXPE3, ZFPL1, COBL, GNA12, CNTNAP5, BRCA2, PHTF1, RPGR, PLAA, PIAS1, MPZL3, CECR2, ADCY7, BLM, ANKMY2, FCHSD2, COPG1, MKS1, SEC23B, ZNF221, HERC3,
KDM6A, DNMT3A, PRKCB, EDNRB, FAM184A, APBB2, PTPRM, CPS1, GNPTAB, MYBPC3, TTC3, BARD1, SCN8A, AGGF1, KRT222, PCDHA2, EMSY, MIGA1, RGPD5, WASHC2C, RTKN2, UBAP2, SEZ6L, AFP, NCAN,
NWD2, SVEP1, SLC6A1, RIMS2, DLGAP2, LSAMP, ENSG00000125695, IGFBP5, TRAPPC11, COL5A2, GRIN2B, TM9SF4, UFL1, CCDC85A, PGR, ERI3, APOOL, ENSG00000285953, ENSG00000255835, IBTK, KIZ, MTREX, RRAGC, NOVA1, OSBPL8,
SH3GL2, KCNJ3, PDLIM5, DMTF1, CAPN7, TUBGCP5, C1orf54, GAB2, ELP2, PIWIL2, IL16, C11orf96, GPR135, RBFOX2, HAUS6, GLUD1, ZNF341, ENPP1, SH2B3, MIGA2, ENSG00000251537, MYB, WDR17, VWC2L, GUCY1A2,
MSANTD3-TMEFF1, MRM2, DNER, TRAM1, WIPF3, MAPK8, TMEM126B, RFXANK, USP12, PPP1R9A, CAMK2A, NEDD4, ABHD8, TUT4, NSG2, TMEM132C, ANK1, FGG, ATL2, ADAM21, ALMS1, GOLIM4, ATXN7L3B, KIF3A, CYRIA,
MROH1, HSPBP1, SS18L1, ALDH6A1, BTN3A1, ENSG00000282218, OGDHL, PLPPR1, RPS20, MID2, IFITM10, NLRP1, UNC5B, COL14A1, SHH, FGF12, FAM114A2, PTPRB, SLIT1, BRSK1, SMIM48, NADK2, FBXO34, FOXP1, SCRN3,
SCO2, SCD5, PEX1, TUG1, NELL2, GABBR1, DAGLB, ZNF140, RYBP, LGR4, ZNF639, BCAT2, RTN4RL2, ST3GAL6, ANKRD1, TIMP1, PLPP6, CREB3L1, MAPK10, CRYAB, ICA1L, PTPN13, CPSF2, RNF112, SCML1,
ZNF410, MTMR6, KIAA0513, ATP7A, KRT6A, SHC3, DHX32, SRPK1, RMDN1, ATRNL1, PCDHA5, TIE1, AC025283.2, BTBD3, ENSG00000287856, OPCML, HELQ, NBPF8, ENSG00000288208, KAT14, IPPK, SIX1, TSC22D2, AFAP1L1, SH3BGRL2,
KIAA1549L, ZDHHC4, AGTPBP1, FUT9, RGS17, FA2H, DYNC2H1, TENT2, DEPDC5, RSC1A1, GIMAP7, HSPA4L, RSAD1, WNT9A, SEC63, ZNF17, LNPK, SGTB, TESK2, LRRC7, HIP1R, THSD4, ZNF251, NSF, PPP4R3A,
JAM2, ZNF506, CNOT6L, REPS2, PCDHA9, ATP11B, NCAM2, PRR16, EIF5A2, CEP170, CDK17, SNAP91, CSNK2B, ENSG00000267228, MYLK3, EXTL2, RNF31, NT5C1A, SUOX, NRBF2, DAAM1, GPRASP1, RCAN3, NHS, DNM3,
DENR, ANTXR1, AP5M1, LRRC3, LPIN2, FOXO1, DNAJC6, PSMD14, ZMYND11, MTR, CDH10, TLK1, KLF4, DLG2, SFXN2, AQP4, TOP2B, ATP5F1E, FIBP, GATAD2B, SCN2A, VWF, THSD7B, FUT4, NBEAL1,
ATP2A3, PLEKHB1, TUNAR, NUB1, ENTPD5, KRT8, GSPT2, TAMM41, EXOC8, SRR, NAAA, GGT1, CDAN1, OTUD6B, KALRN, GAS1, PRDX6, SYT13, NELL1, PAPLN, THSD7A, DOCK8, PEX5L, EPB41L2, DIABLO,
AJUBA, TF, ENSG00000285000, AKAP6, ZNF334, SEC14L3, KCNA3, CRYM, RAB22A, PRUNE2, ZNF570, DCC, MARK1, CHKA, NTRK3, WIZ, NGDN, LRRC4C, YWHAZ, USP48, SYNJ2BP-COX16, EBF3, TSPYL5, STARD13, XIAP,
FAT3, WDR33, UGDH, GALNT10, CAPRIN2, MDGA2, RLF, MPDZ, LIG1, VPS13A, PPIP5K1, SERPINI1, KATNB1, ZRANB1, ZNF276, PAK5, FNIP1, NR4A2, INTS7, CACNA2D1, FBXW8, NEMF, RNASE1, PDK3, NPAS3,
TANC1, N4BP2, PECAM1, SPICE1, FGD6, ATG14, GPATCH8, SLC19A3, MMP16, SYDE2, ZBTB11, NRXN1, CA8, IGFBP7, DENND1A, GCC2, GPM6A, RPL34, TENT4A, ARHGEF3, MTNAP1, PTPRG, HAUS1, FAM163B, CEPT1,
ADGRG6, C2CD4A, IGLON5, ENSG00000262304, NADSYN1, TRMT1, KCTD16, HDIP1, CPNE4, RANBP17, TBC1D30, APPL1, ODR4, LAPTM4A, C6orf89, DCX, ZBTB21, ENSG00000285542, PCDH12, ENSG00000267618, ACTN2, ME2, MAPK13, ELOVL7, SLC43A2,
RAB35, PCDHA8, CLVS2, RCOR3, NCOA6, C2CD3, LATS1, PGM3, ING5, UTP15, VIM, KLHL5, DBT, BORA, DCLRE1A, POLK, RRP12, ENSG00000288637, CEMIP, TIAM2, SYT17, ABHD13, COG7, PPM1H, RBBP9,
EFCAB11, MAP1A, MPHOSPH9, ADAM17, TWSG1, FARSB, PADI2, CCDC68, C1GALT1C1L, MVB12B, CDYL2, PIP5K1B, ALDH1L2, ACVR2A, MMUT, TMX2-CTNND1, ZFY, MAD2L2, YAF2, SLC29A4, ENSG00000285130, CEP95, MEGF10, ARL2BP, SUPT20H,
TMED7, HELLS, CSMD3, SLC22A17, NLK, PPP3CB, IGIP, FRA10AC1, SH3KBP1, CCNY, COL5A1, AL161785.2, DHX36, RNF19B, PLEKHA6, UNC80, FAM3C, OBSCN, PHACTR4, ENSG00000283782, CEP104, MED12L, ZNF66, SPOUT1, SH3BP5,
CNTN1, TRAPPC8, EGLN1, TICAM2, KCNH7, DGKG, NEGR1, ENSG00000285444, PLCB1, GALNT3, SERGEF, CCDC7, INAFM2, BEX2, KCNJ6, MOCS2, CAND2, FBXO11, TCEA1, SGK1, CASK, CERS6, ENG, CLEC2D, SDK1,
ENSG00000269755, HMCN1, RUNDC1, NME1-NME2, TUBD1, INTS2, TAPT1, SRL, BCOR, CIP2A, KIFAP3, KIAA0825, NXPH1, ERG, ATP13A1, CABP1, NBR1, ME1, WASHC4, ST8SIA6, SEMA5A, ZNF569, LAMA4, USH2A, KRT5,
ARHGEF9, DPAGT1, SCYL2, C9orf72, SCG5, MRPS21, PCDHA4, KLF8, STON2, SLC12A2, AKAP9, DHRS7B, PRKAR2A, EGFR, RAPGEF6, BTRC, CSMD1, SCAPER, TECPR2, IRF2, OSCP1, ENSG00000286192, USP35, UAP1, SLFN14,
PDGFRB, RASGRF2, TUBGCP2, MAPK8IP2, CAB39, COG2, BAMBI, ZEB2, CAP2, PIGG, CAMKV, UCHL5, OVCA2, HLTF, VGF, HUNK, ENSG00000288591, OTULIN, MRPL50, TMEM176B, ARMCX2, WNK3, BRSK2, ZNF487, HARBI1,
SKA1, MCF2L, TMEM265, HNRNPA1L2, ILDR2, ISL2, TMED7-TICAM2, AARS2, PTER, NOC3L, ZNF654, NRAP, UGGT1, SFMBT2, BBS1, NSMCE3, PAQR5, DLL4, LANCL3, CNOT2, CLSTN3, GFER, DRD1, SPTSSB, PTK2,
SLC40A1, SUSD4, SUGT1, HSD17B2, ACO1, PPM1E, PCDHA6, WNT5A, ERGIC2, PRDX3, RGS4, PIGS, PLXNA3, CADPS, UCP2, PET117, B4GALT5, DCHS1, USP47, TWF2, PHPT1, SYN3, STIM2, ABHD3, COQ3,
SPIN4, NCOA1, COL27A1, EPHB1, EIF4G3, ZRANB3, ST6GALNAC2, ZFP82, ARHGEF10, TNR, ADGRL4, TESPA1, SLC8A1, SOX3, ADSS2, MYOZ1, SNX4, PINK1, MIEN1, CPSF3, PLCL1, B4GALT7, KATNBL1, ENSG00000285238, ARID1B,
KIF5C, PCF11, RPL10A, DYSF, OAF, ABI3BP, TNRC6C, CD99L2, PBX3, HNF4G, GAR1, C4BPB, GPRIN3, ADAMTS9, NEO1, PPFIA4, PDE10A, ATR, ECPAS, TAF2, GREB1, FMNL3, PTP4A1, KIF11, MEMO1,
STX1A, RBM24, TCEAL1, CCDC92, DOCK4, TSPOAP1, SOWAHA, GPR107, MRPL33, CHL1, UGT8, RBPMS2, KLHL29, PIGY, BLOC1S5-TXNDC5, CEACAM6, ENSG00000282278, NECAB1, CCDC158, TMEM116, ACVR1, RCAN1, APOB, FMC1-LUC7L2, BZW1,
NCAM1, MYCT1, SNAPC3, CRISPLD2, ACVR1C, ENSG00000256646, EWSR1, SSBP2, PRKCG, MCCC1, KATNA1, FNIP2, EIF5B, HGSNAT, AFF3, CNTNAP2, ZNF282, PPFIA2, GRM5, CENPE, SEC61G, ADGRV1, ESRRG, PDE7A, ZNF100,
CDK5RAP3, ZNF606, VEGFB, VAT1L, DDX60L, DHRS12, IDH3B, PDHA1, KBTBD11-OT1, RNF150, LDB3, SCN1A, SERPINB1, CUL4A, FRRS1L, RUNX1T1, SLC26A2, ITPKB, TOMM40L, EYA1, MFSD2A, TAF8, COPG2, RNF11, GRIA1,
GABBR2, SLC9A7, SEMA3C, FLT1, MAP3K2, RTN1, SHISA6, KDM4C, APOLD1, ZNF224, MAPKAPK5, GALNT13, AZI2, MRPL16, INPP4B, TRPC1, ZDHHC2, KCND2, CCT2, PPP1R16B, LMLN, VSNL1, FGB, EIF2AK3, TRIP11,
ADAMTS1, SLC67A2, SCAI, ADD3, TMTC2, RETREG1, PDE6B, PDSS1, WIPI1, PDGFRA, LRRC32, RPS25, ATXN3, EHHADH, CAB39L, DNAJC16, SENP6, CLEC6A, CSE1L, AQR, UNC13C, PSD4, NPRL3, DARS2, SNAI1,
ZNF70, ATG2B, CNTNAP4, TACSTD2, RP2, BNIP3, FOLR1, SAMHD1, UACA, BHLHE41, DNAJC18, ARPP21, TLK2, APH1B, LYAR, CHMP5, BRD7, MXRA7, HS6ST3, ING1, IKBKB, RABIF, ADAMTS12, NIPSNAP3B, SNTA1,
GRIA4, ENSG00000285404, FBXO33, GCH1, RALYL, FBXL20, RAD52, MEF2C, PGBD4, ENC1, SIN3A, NEDD4L, TMA7B, SLC12A4, AFG2A, LTV1, RCAN2, KANSL3, RAP1GAP, CHD6, NCK2, ABLIM1, DCXR, SLC38A6, TMTC1,
NIN, ANPEP, ADGRB3, OPA1, MAGI2, NAA35, AGL, TYW1, STMN2, CHD5, SUN1, SATB1, PRKAR2B, PPP1R17, ACTL6A, ITGA1, ENSG00000249209, ENSG00000288710, KLHL3, CSPG4, FAAH, RTF2, ENSG00000285943, MR1, OGT,
MYO16, ST3GAL5, DCTPP1, ZNF22, LNX1, MDH2, C11orf87, C5orf15, DZIP3, NFIA, DYNC1I1, ADRB2, THADA, TFB2M, DTNA, UNC5C, TMEM184A, ARL6IP5, SEPTIN10, EXT2, SOHLH2, ACP1, ITPRIPL1, DCLK2, REV1,
ENSG00000256950, SMTNL2, DCUN1D1, BMP7, TBCD, ENSG00000196826, RNF103, CLEC16A, ZNF709, NEXMIF, PTPRK, DELE1, KRT6C, NLGN1, TRERF1, MEIS2, KLF12, ERCC6L, ACTR1B, TUBB2A, SGSM3, MEX3B, ENSG00000288894, DARS1, PRSS1,
DHX37, ATM, AMER2, CCDC71L, ZFTA, APMAP, TBCK, CHGA, RIF1, CDK19, EPG5, PIK3R1, SESTD1, CSRP2, CPB1, KIDINS220, YPEL5, PTPRA, STT3B, SLITRK4, SOX9, FGF13, UBE2G2, FBXO16, ARHGAP11A-SCG5,
HACL1, CCT8, NAPB, HDAC5, CNDP1, ANKRD22, ENSG00000259529, PTP4A3, TXNL1, ROBO2, IFT81, SLC35F1, SLC36A1, MOAP1, FANCA, ESF1, ARFIP1, PLXNC1, MAPT, TCP11L2, ZBTB39, STC1, SLC7A11, ITGA7, ENSG00000264058,
STRADA, RGS7BP, MAP7, TINAGL1, RNF144A, IKZF3, SYK, BRCA1, SIK2, PCDHA13, CDK14, CCDC186, TEX30, RAB6B, DYNC2I1, NLGN4X, ARB2A, TRPM3, PCDHA3, ELAVL2, RUSC2, FGFR1, TMEM60, ADCY2, TM9SF2,
ZNG1A, KLHL22, PRKCE, MAGI1, ENSG00000287694, PTPRT, TRIM33, CASP3, TTI1, ITGA6, ZC3H11A, ERAP1, MSANTD2, STAC2, ABI2, TLCD4-RWDD3, MAPK9, LIN7A, RNF216, GNG4, IKZF5, RHOBTB3, RIC8B, RAB4B-EGLN2, BCAN,
SSX2IP, HECW2, TXNDC15, RNF208, SLITRK3, RAD51D, BTN3A3, PTPRZ1, PTH2R, PATJ, NEXN, ZNF736, PPAT, PRKCI, CSF3, PCDHGA6, SMAD7, SVOP, CUL5, TRAPPC14, GPN3, MAP2, DNHD1, VIP, NDUFS4,
SYT1, MMP1, GRIK3, DNAJA4, FST, ATAD2B, CX3CL1, RB1CC1, EPHA4, ARPIN-AP3S2, PLD3, EIF4E3, PAK1, ENSG00000285708, CLASP2, NEUROD6, TMEM132B, METTL14, VPS13D, PCNX4, GOPC, PCDHA7, ENSG00000285635, HTR2A, SAMD4A,
ASXL3, PLA2G15, INPP5F, CDC14B, TIMM10B, NPHP3-ACAD11, FBLN1, NAT10, PARVA, PCDHA12, EGR3, IFT88, LFNG, KLHL27, HSDL2, TLCD4, PTAR1, RFX3, R3HCC1L, GFM1, VAT1, RNASET2, SCNN1A, SLC1A2, BCL7A,
MYO6, OSBPL6, SLITRK5, UBE2L6, BST1, CTTNBP2NL, TTC39B, TCTN2, RUVBL2, RALGPS1, ATP10D, LYPD6, IKZF1, A2M, ANOS1, SLC2A13, LLGL1, TRAF5, UGGT2, CCDC169-SOHLH2, ADGRL3, FGD4, ENSG00000282034, ASAH1, TCEA3

Targets supported by HITS-CLIP, Luciferase Reporter Assay, PAR-CLIP (2):
- NOTCH1 (notch receptor 1)
- WEE1 (WEE1 G2 checkpoint kinase)

Targets supported by HITS-CLIP, Luciferase Reporter Assay, PAR-CLIP, Western Blot, qPCR (1):
THBS1

Targets supported by HITS-CLIP, PAR-CLIP (1811):
AAGAB, AAK1, ABCB10, ABCC3, ABCC9, ABHD10, ABI1, ABL1, ABL2, ACAA2, ACACA, ACAP2, ACBD5, ACLY, ACOT8, ACSL3, ACSL4, ACTN1, ACTN4, ACVR2B, ADAM10, ADAM22, ADAMTS10, ADAMTS15, ADAR,
ADCY6, ADD1, ADGRL2, ADNP, ADNP2, ADORA2B, ADPRS, ADRM1, AFAP1, AFF1, AFF4, AFG3L2, AFTPH, AGAP1, AGFG1, AGO2, AGO3, AGPAT3, AGRN, AGTRAP, AHCTF1, AKAP11, AKAP12, AKIRIN1, AKIRIN2,
AKR7A2, AKT2, AKT3, ALAS1, ALDH3A2, ALDH4A1, ALG3, ALG8, ALG9, AMIGO2, AMMECR1L, AMOTL1, AMOTL2, AMPD2, ANKHD1-EIF4EBP3, ANKIB1, ANKRD12, ANKRD17, ANKRD26, ANKRD30B, ANKRD40, ANKRD50, ANKRD52, ANP32B, ANP32E,
ANXA1, ANXA2, AP1B1, AP1G1, AP2A1, AP2B1, AP3B1, AP3S2, AP4E1, APAF1, APC, APH1A, API5, APLP1, APOO, APPBP2, ARAP2, ARF1, ARF3, ARF6, ARFGEF1, ARFGEF2, ARFGEF3, ARFIP2, ARHGAP29,
ARHGAP32, ARHGAP35, ARID2, ARID4A, ARID5B, ARIH1, ARIH2, ARL5B, ARMC5, ARMC8, ARMH3, ARPC4, ARPC5L, ARPP19, ARRDC1, ARRDC4, ASAP1, ASCC3, ASH1L, ASNS, ASPH, ASTN2, ASXL2, ATAD2, ATF1,
ATF2, ATF7IP, ATG2A, ATG4D, ATG7, ATIC, ATP1A3, ATP2B4, ATP2C1, ATP6V1A, ATP6V1H, ATRN, ATXN1, ATXN10, ATXN2L, ATXN7L3, AUP1, AXL, B4GALNT3, B4GALT3, B4GALT4, BABAM2, BACC1, BACE1, BAG2,
BAG6, BAIAP2L1, BAP1, BAZ1A, BAZ1B, BAZ2A, BAZ2B, BBX, BCAR3, BCAT1, BCL2L11, BCL6, BCORL1, BDNF, BDP1, BEND3, BEND7, BHLHE22, BIRC6, BLOC1S2, BLTP1, BLTP2, BMI1, BMP2K, BMPR2,
BOD1L1, BPNT2, BPTF, BRAF, BRAP, BRD10, BRD3, BRD4, BRD8, BRF1, BRI3BP, BRPF3, BRWD1, BRWD3, BSG, BTF3L4, BTG1, BTG2, BUB3, C22orf39, C5orf22, C5orf24, C6orf120, C9orf78, CABIN1,
CACNA2D3, CACNB2, CACUL1, CAD, CALM3, CALR, CAMK1, CAMK2D, CAMK4, CAMSAP1, CAMTA2, CAND1, CANT1, CANX, CAP1, CAPN15, CAPRIN1, CAPZB, CARM1, CARNMT1, CASC3, CASP9, CBFA2T2, CBL, CBLB,
CBX1, CBX2, CBX5, CCAR2, CCDC47, CCDC6, CCDC93, CCN3, CCND1, CCND3, CCNE2, CCNF, CCNG1, CCNJ, CCNT2, CCT3, CCT5, CCT6A, CD164, CD4, CD46, CD55, CD81, CDC25B, CDC42,
CDC42BPB, CDC6, CDH1, CDH11, CDK12, CDK13, CDK18, CDK5R1, CDK6, CDKN1A, CDKN3, CDS1, CDV3, CDYL, CEBPG, CEBPZ, CELF1, CELSR3, CENPF, CENPT, CEP135, CEP192, CEP350, CEP97, CERS2,
CGAS, CHD3, CHD4, CHD7, CHD8, CHD9, CHEK1, CHERP, CHIC1, CHML, CHMP2B, CHMP3, CILK1, CIRBP, CISH, CIT, CITED2, CKAP2, CKAP5, CKMT2, CLASP1, CLDN3, CLIP1, CLIP4, CLK1,
CLK2, CLSTN1, CLUH, CMAS, CMTM6, CMTR2, CMYA5, CNBP, CNN2, CNOT1, CNOT6, CNOT7, CNOT8, CNTROB, COA6, COA7, COG3, COL12A1, COL1A2, COL6A1, COL6A2, COLEC12, COPA, COPB2, COPS3,
CPD, CPEB2, CPEB3, CPEB4, CPNE1, CPOX, CPT1A, CREB1, CREB3L2, CREBBP, CREBL2, CREBRF, CRIM1, CRNKL1, CRTAP, CRTC3, CSF1, CSNK1A1, CSNK1G1, CSPP1, CSRNP1, CTBP1, CTBP2, CTCF, CTDNEP1,
CTDSP1, CTNNB1, CTNND1, CTR9, CTSB, CTSD, CUL2, CUL4B, CXCL1, CXXC1, CYB5R1, CYFIP1, CYLD, DBN1, DCAF12, DCP1A, DCP2, DCTN1, DCTN5, DCUN1D4, DDAH1, DDHD2, DDX1, DDX21, DDX24,
DDX3Y, DDX47, DDX54, DDX6, DEDD, DENND1B, DENND2C, DENND2D, DENND5A, DENND5B, DEPDC1B, DERL1, DGCR2, DGCR8, DGKH, DHRS7, DHTKD1, DHX57, DIAPH1, DICER1, DIDO1, DIS3, DKK1, DLD, DLG1,
DLG5, DLGAP5, DMD, DMXL2, DNAJB9, DNAJC13, DNAJC2, DNAJC27, DNAJC3, DNAJC5, DNM1L, DNTTIP2, DOCK5, DOCK6, DOCK7, DOP1A, DORIP1, DOT1L, DPH1, DPH5, DPP8, DPY19L1, DPYSL2, DROSHA, DSG2,
DSP, DST, DUS1L, DUSP16, DUSP5, DUSP6, DUSP8, DUT, DVL2, DYNC1LI2, DYNC2LI1, DYNLL2, DYRK1A, E2F6, E2F7, E2F8, EAF1, ECHDC1, ECT2, EDEM2, EDRF1, EEF2, EEIG1, EFNA3, EFR3A,
EFTUD2, EGR1, EHF, EID1, EIF1B, EIF2AK4, EIF2B4, EIF3D, EIF3E, EIF3I, EIF5, EIF5AL1, EIF6, ELF1, ELF2, ELFN2, ELK3, ELL2, ELOA, ELOC, ELOVL1, ELOVL5, ELP6, EMC1, EMG1,
EMP2, ENAH, ENO1, ENSG00000250644, ENSG00000263020, ENTREP3, EP300, EPAS1, EPB41L1, EPB41L3, EPB41L4A, EPC1, EPC2, EPCAM, EPHA2, EPHB4, EPOP, EPS15, EPS15L1, EPS8, ERBIN, ERGIC3, ERMP1, ETS1, ETS2,
EVI5, EXOC1, EXOC4, EXPH5, EZR, F3, FADD, FAM117A, FAM120C, FAM13B, FAM168A, FAM169A, FAM171A1, FAM199X, FAM20B, FAM217B, FAM222A, FAM222B, FAM76B, FAM78A, FAM91A1, FAR1, FARP1, FASN, FASTKD5,
FAT1, FAT4, FBN1, FBN3, FBRS, FBRSL1, FBXO10, FBXO28, FBXO30, FBXO45, FBXO46, FBXW11, FBXW2, FBXW5, FBXW7, FEM1B, FEN1, FGF1, FHIP1A, FIP1L1, FKBP4, FKBP8, FKBP9, FLNA, FLNC
